Organism: Saccharomyces cerevisiae S288C
Source: Gene Ontology annotations
Aspect: biological process
Evidence codes: IGI genetic interaction

Genes annotated directly (2):
- SPT4: involved in, IGI with RPA49 PMID:21467039
- SPT5: involved in, IGI with RPA49 PMID:21467039

GO term: negative regulation of transcription elongation by RNA polymerase I
Any process that stops, prevents or reduces the frequency, rate or extent of transcription elongation mediated by RNA polymerase I.
Identifier: GO:2001208
Synonyms: negative regulation of RNA elongation from Pol I promoter; negative regulation of transcription elongation from RNA polymerase I promoter
Parent terms: is a negative regulation of transcription by RNA polymerase I; is a negative regulation of DNA-templated transcription, elongation; is a regulation of transcription elongation by RNA polymerase I
Regulates: negatively regulates transcription elongation by RNA polymerase I
